Organism: Homo sapiens
Source: Harmonizome dataset DisGeNET Gene-Phenotype Associations
Set type: phenotype
Association: gene-phenotype associations curated from genetic association studies
Measurement: genetic association by data aggregation from genome-wide association and other genetic association studies

Genes (14):
SIK3, COL9A3, COMP, TRAPPC2, CHST3, NANS, DYM, MATN3, KIF22, TRIP11, COL9A1, COL9A2, ACAN, SLC26A2

Gene list: Irregular Epiphyses
An alteration of the normally smooth contour of the epiphysis leading to an irregular appearance. (Human Phenotype Ontology, HP_0010582)
Link: https://www.disgenet.org/browser/0/1/0/C1846449
